Organism: Caenorhabditis elegans
Source: Alliance of Genome Resources disease annotations
Evidence codes: IEA electronic annotation

Associated genes (2):
- bli-3 (Dual oxidase 1): marker via orthology, IEA based on DUOX2 (Hsa)
- duox-2 (NAD(P)H oxidase (H2O2-forming)): marker via orthology, IEA based on DUOX2 (Hsa)

Disease: cholera
A primary bacterial infectious disease that is described as an acute, diarrheal illness caused by infection of the intestine with the bacterium Vibrio cholerae, which is characterized by profuse watery diarrhea, vomiting, leg cramps, circulatory collapse and shock.
Identifier: DOID:1498
Synonyms: cholera due to Vibrio cholerae; choleras; cholera - Vibrio cholerae; Vibrio cholerae
Parent terms: is a primary bacterial infectious disease; is a Vibrio Infections
